microRNA set: GPC1
Species: Homo sapiens
Database: miEAA, miRTarBase mature

microRNAs (5):
hsa-miR-1-3p hsa-miR-149-3p hsa-miR-149-5p hsa-miR-124-3p hsa-miR-140-3p
